Gene list: abnormal white fat cell number
Species: Mus musculus (genes given as human orthologs)
Database: Harmonizome dataset MPO Gene-Phenotype Associations
Description: anomaly in the number of fat cells with light coloration and few mitochondria (Mammalian Phenotype Ontology, MP_0009129)
Link: http://www.informatics.jax.org/searches/Phat.cgi?id=MP:0009129
Set type: phenotype
Association: gene-phenotype associations from phenotyping studies of knockout mice
Measurement: association by various assays depending on phenotype

Genes (14):
- AGPAT2 (1-acylglycerol-3-phosphate O-acyltransferase 2)
- AGTR2 (angiotensin II receptor type 2)
- BSCL2 (BSCL2 lipid droplet biogenesis associated, seipin)
- CDKN1A (cyclin dependent kinase inhibitor 1A)
- CDKN1B (cyclin dependent kinase inhibitor 1B)
- CSPG4 (chondroitin sulfate proteoglycan 4)
- ESR1 (estrogen receptor 1)
- FGL1 (fibrinogen like 1)
- KSR1 (kinase suppressor of ras 1)
- LEP (leptin)
- NCOR2 (nuclear receptor corepressor 2)
- PCNA (proliferating cell nuclear antigen)
- PHF2 (PHD finger protein 2)
- PPARG (peroxisome proliferator activated receptor gamma)
